Gene set: GOBP_NEGATIVE_REGULATION_OF_VIRAL_GENOME_REPLICATION
Species: Mus musculus
Database: MSigDB 2026.2.Mm, GO biological process
Description: negative regulation of viral genome replication
Exact source: GO:0045071

Members (50):
Ltf, Oas1e, Rsad2, Tnf, Rnasel, Ilf3, Oas1c, Eif2ak2, Oas1d, Adar, Isg20, Fam111a, Oas2, Bst2, Ifitm1, Shfl, Oasl2, Oas1h, Ifitm6, Trim28, Oasl1, Znfx1, Ifitm7, Zfp809, Setdb1,
Ifitm3, Apobec3, Ifi207, Ifnl3, Ccl5, Srpk1, Oas1a, Prox1, Hmga2, Plscr1, Oas3, Isg15, Slpi, Banf1, Srpk2, Ifitm2, Ifnb1, Mavs, Oas1f, Zc3hav1, Ifih1, Inpp5k, N4bp1, Trim6, Aicda
